Gene list: CCNT2 (part 1 of 4)
Species: Homo sapiens
Database: Harmonizome dataset ENCODE Transcription Factor Targets
Description: cyclin T2. The protein encoded by this gene belongs to the highly conserved cyclin family, whose members are characterized by a dramatic periodicity in protein abundance through the cell cycle. Cyclins function as regulators of CDK kinases. Different cyclins exhibit distinct expression and degradation patterns which contribute to the temporal coordination of each mitotic event. This cyclin and its kinase partner CDK9 were found to be subunits of the transcription elongation factor p-TEFb. The p-TEFb complex containing this cyclin was reported to interact with, and act as a negative regulator of human immunodeficiency virus type 1 (HIV-1) Tat protein. A pseudogene of this gene is found on chromosome 1. Alternate splicing results in multiple transcript variants.[provided by RefSeq, Dec 2010] (NCBI Entrez Gene Database, 905)
Link: http://www.ncbi.nlm.nih.gov/gene/905
Set type: transcription factor
Association: target gene-transcription factor associations by binding of transcription factor near transcription start site of gene
Measurement: transcription factor DNA-binding by ChIP-seq

Genes (10898):
SZT2, DZANK1, MIR330, CLSTN1, RBM26-AS1, FBXO44, SLC16A6, EXOSC6, CNN1, MIR142, LYSMD4, EVI5L, GOLGB1, AMZ2P1, DIPK1B, LDLR, NELFA, BCAS3, H1-10-AS1, GUSBP11, TMEM154, DDX18, GLRX2, CHD1L, MCCC1,
GADD45G, CHERP, RPS29, TGIF2, CNTNAP2, DBP, PTPN7, GOLGA1, SIRT1, KRTAP2-4, HOXC5, SPINT1, SKAP2, ANKRD44, RPL10, FAM174A, PPP3CA-DT, RMI2, KIF4A, EBF2, DNAJC14, CEBPZ, DNMT3A, RASSF8, MLNR,
MED8, LRRC73, MED9, MSMO1, FEV, INO80D, GBP2, CDK5R1, ANKRD33B, BAGE5, IQUB, SS18L1, FTH1, BBS2, FOXL2NB, PLEKHA4, CCAR2, ANTXR2, SH2B3, ARB2A, PRSS50, OPTN, RPL21, GFM2, COG7,
PHF10, NPHP3-ACAD11, CLN5, AGBL3, SPDL1, STK16, DNASE2, GFM1, CHP2, FAAP100, ARAP2, SAMD10, SAMM50, FMR1, DEAF1, CDKN3, LVRN, MOB1B, GNAZ, LOC391322, GPR176, FABP3, PUF60, FAM110A, SUV39H2,
TMBIM1, BARD1, PLIN5, SART3, RBMX2, BRMS1, NDUFS5, NPPB, RPL19, ARPP19, TBC1D22A, PLEKHG2, RGMB, PNMA1, SIPA1L3, RPAIN, EIF4EBP3, LRIF1, NPY5R, CYB5A, MED26, ABHD14B, HERPUD1, ANKH, ALKBH4,
SAP18, FAM177A1, SLF2, KXD1, NTRK1, SMYD5, FAM120AOS, INTS9, CDC50A, DDX55, FAM161B, MUC1, MIR4758, MUM1, NFIC, GDF1, NR2F6, SOD1, RNU4ATAC, ESD, EHHADH, MIR484, SKA3, DHX8, AMD1,
SFXN3, MIR639, SLC35G1, PTPN23, ARL2, MNX1, RIMOC1, LMNA, RNF43, ARID2, MRPL17, MIR3960, CILK1, P2RX4, SND1, HELB, NDUFA13, SDC1, TENT5B, CHURC1, ERBB2, CKAP4, LOC220729, SNORD47, TMEM121,
GALNT12, IFT43, NAA50, TMEM165, ACTL6A, HNRNPA1, MIR4692, THYN1, MIX23, PARS2, DCAF12, NDUFA2, LINS1, EFNA5, RAD21, CRYAB, ADPGK, CTDNEP1, EXOSC2, DDB1, CPD, CCNYL1, GET3, POC5, LCA5,
RNF6, BIVM, GATD3, MSANTD4, SPDEF, RYBP, H3C10, CCDC180, MRPL10, KDM5B, PLSCR1, CTIF, BRI3, ABAT, FBXO6, LIX1L, SMIM12, PABPC4, HSP90AB1, POFUT1, HOXD8, MIR2110, LOC100505795, APOBEC3C, CPAP,
KIF23, PRKRIP1, POGLUT2, OSBPL3, CLPTM1L, RPS8, LOC148696, SCRN2, PUM3, PIGS, CCNE1, TFCP2, DARS1, HPN, SYMPK, HASPIN, CBX7, WASHC5, RRN3, COQ8A, PPP3R1, SIN3A, CAPZA2, C15orf61, CYP39A1,
SAMD4B, SLC30A1, PVR, RAB27B, MMS22L, DIAPH1, ID3, CREBZF, TESC, STYX, CINP, HOXC9, PRRT1, CPPED1, MTMR10, KAT7, NASP, LETM2, MAGI1, TFDP1, ELP4, MAF1, KLKP1, RASGEF1B, PRPSAP2,
DNAJC1, C10orf88, PPHLN1, FGF18, TERF2IP, SYS1-DBNDD2, PNPO, SLC48A1, MIR943, FCRLB, C11orf65, SLC25A25, CYFIP1, SCRN3, SELENOI, NAAA, SP100, IGSF8, SLC4A3, CORO1B, SUGT1, RCOR2, CBFB, C2orf76, CRELD1,
C3orf52, ACBD4, SLC18A2, AHCYL2, RSPH14, EEIG1, FADS6, ERBIN, NBPF1, STK38, ARID1A, SUMO1, ANKRD26, CACTIN, MIR148A, GSTM3, MTX2, PLCL1, GPN2, CELF5, SH3TC1, DBR1, SNORD110, MTERF2, RLIG1,
FAM86HP, DCPS, NCBP2, POMGNT2, KCNMB4, KIF21B, C14orf39, SLC25A52, SNX11, OR2D3, NPTX2, GJB3, RNF141, NRIP1, FARSA, ATG3, RNF4, NBEAL1, TRIR, SBF2, GSDMD, PXT1, TERF2, DDX60L, SRSF11,
LMBRD1, MAK, SLC66A1, EDA, DLX2, SNORA68, KLF5, CTCFL, CCDC47, SPNS1, STXBP3, RBPJ, DUSP10, LRCH4, APTX, QDPR, KDM2B, ALDH2, SPOCD1, BHLHA15, INPP5K, MBNL2, ELAVL1, AP5Z1, PLAGL1,
OSR2, STAR, NIBAN1, NSL1, HDAC7, MKS1, ANKLE1, COL6A2, B3GALNT2, PIP5K1C, STAT1, ACYP1, P4HA1, DYNLL2, ZFTA, HDGFL3, PPP3CC, SNHG4, SGMS2, DIS3L, EGLN2, H2AC15, ATXN7L3B, PMM2, NFATC4,
SPMIP8, PTPN4, DPM2, MAFF, ITGA3, AGGF1, NIFK, PPP1R3G, TIGD5, SEC11C, DNAAF2, MEAK7, ERV3-1, IKZF4, OGT, PTPMT1, FLYWCH1, TMEM219, PSIP1, HERC3, CDK2AP1, PLOD1, NDUFS8, MIR210HG, MYH10,
BBX, PROS1, VPS50, BIRC5, MYL6, CHMP2B, C6orf120, NPB, CZIB, EML2, RIT1, MTMR2, NEFH, SLC38A4, GAB2, POMZP3, AP3M2, LINGO1, EVC, MRPS6, SPG21, LOC400927, SRRD, SOWAHD, LINC00466,
SKP1, PURA, PFAS, PUS7L, ODC1, SLC19A1, NABP2, BCAM, DHRS13, EIF2A, NFX1, PTPRN2, FILIP1L, RAB9A, HSPA6, MON1A, MACC1, SNORA10, TMEM245, PRR12, KIF17, FAAP24, SLC25A14, SIPA1, PIK3AP1,
LOC100192426, MIR4655, SDK1, MIR17HG, AKAP7, NOP58, STIM2, EML3, DLST, GPR75, KDM2A, PPM1G, ALYREF, PPP1R16B, KNL1, RPE, LOC148413, DNMBP, BCL2, PLGRKT, PEX19, DUSP5, CDK2AP2, MIR4529, NPHP4,
TMEM184C, C19orf48P, PMEL, BUB3, FOXP4, ANKRD50, LOC100506713, PTX3, NRAS, ALDH1B1, EAF2, BAZ1B, IZUMO4, RPS19, CR2, CFL1P1, CHAC2, FSD1, PCYOX1L, COMMD2, TMEM263, NIT1, APOC4-APOC2, ENTPD2, SLC39A14,
PSME1, AP3S2, SOWAHC, ARCN1, SECTM1, DNAJC10, PAIP1, ARHGEF11, FOXK1, LOC554206, PPP2R3C, TIMM21, ADAR, STKLD1, RPA1, RAP1A, GDPD1, SLC10A7, C11orf68, SNORD77, EVA1C, MRAP2, RHOBTB1, IRF2BP2, HPS6,
SEL1L, AP4E1, SIRT3, SPMIP4, MRPS5, RSPO1, SOX4, CEACAM5, SLC27A3, SKA2, CDK5RAP2, SRSF4, ST7, IDNK, SH3PXD2B, METTL3, HELQ, KIAA0586, ABHD12, FAM3C, MFSD8, EHD4, MIR3610, PCDH1, APLP2,
ALKBH2, LTC4S, MCOLN3, MICOS10-NBL1, LOC100130451, GNA13, GRB10, SNORD88B, KCTD12, KCNQ1OT1, SYPL1, KLF15, PSMC3IP, PTMS, GNPTAB, ICE1, GLA, KIF16B, KCNQ5, MIR4479, RBM10, DNTTIP2, LINC02897, MTFR1, FAM221B,
CEBPD, ALDH16A1, CAMK4, TIPARP-AS1, ELAPOR2, COG4, MIR4522, CMAS, H3C4, KLHL7, RITA1, CDNF, DEPDC1B, PTTG1, TAMM41, RPL27, KIF19, KAT5, PRPF3, GPR153, RANGRF, MCM2, CCDC57, SSNA1, CCNL1,
RNF8, RNF122, ERMP1, DENR, ACAP2, TBC1D23, MAP4K3, IFT25, TARS1, MFSD11, RGS10, MICAL2, AURKA, OLA1, SLC1A5, GSS, CNKSR3, LMTK3, ESYT1, TAF6, HIVEP1, KATNA1, C10orf53, RTCB, AGBL5,
THAP5, SELENOT, RNF208, AARS1, MASTL, SOCS3, C12orf60, CERS4, RWDD1, GPD2, SPICE1, HIF1A, CS, PRKACB, NUP42, HSPE1, HSPA12A, GTPBP10, LTAP1, MYBL2, BRWD1, RASL10B, ARHGAP22, SAXO2, TLR5,
LAPTM4B, LOC648691, CAV2, DLK2, ZNRD2, CAPS2, LOC100507053, SAGE1, RTL8A, BCCIP, RYR2, PRICKLE4, LOC100507634, TMEM105, ACTC1, GTF2E1, MNAT1, DHCR24, OAS3, CLPTM1, CFAP184, TBC1D4, RNASEH1, METTL13, EGR1,
MIRLET7I, JAKMIP1, MIR4449, NEU1, EBNA1BP2, NQO1, SRD5A3, H2AZ1, MIR34B, MIR155, ST7-AS1, THRAP3, MGC2889, EDEM2, DNAJA3, SETD5, GMPPB, MOB4, TMC4, GFI1, ATG16L1, LMCD1, MIR3667HG, RBM39, ESPNL,
MTFP1, GLIPR1, SERPINB6, CASP7, NKX3-2, NAT9, TMEM62, CEP112, COMMD6, FZD3, MIR3175, IQCN, CDK5RAP3, KLHL42, JMJD4, CKS2, DLL4, PIP5K1P1, NCKAP1L, MLF2, HEXD, PTH2R, ABCF3, SLC6A19, BCL2L11,
ACBD5, DPY19L1, IFIH1, PRMT1, DDB2, LRCH1, INTS7, IL36B, CHSY1, B4GALT4, MCCD1, SFPQ, MIR3684, H2AC12, RECQL5, PACS1, GPSM1, REX1BD, DESI2, CREG2, ONECUT1, REEP4, FHIT, SPIN1, FANCL,
GRIN2A, LMAN2L, KIAA1191, MBIP, FAM131C, MIR223, MXD4, NDC1, RARRES2, RBM48, PCBD1, AKR7A2, PPP1R42, PDE12, LOXL2, CHD3, PPFIA3, ASB16-AS1, HPS3, SMIM10L2B, RP9P, DYNLT2B, C14orf93, FOXN2, MCRIP2,
MZT2A, PHLDA2, NIPSNAP3A, TAF15, ATP1A1-AS1, RBM18, PEAR1, SDSL, MIR301B, LIMK1, NDUFAF4, SPECC1L, MIR4442, RPS25, EZH2, PFN1, CPEB4, DNAJC22, DHRS12, LOC728739, E2F4, PLAGL2, REEP2, COA8, MSTO1,
PHKA2, SHB, RALA, RNF10, LRRC57, ISG20L2, NRSN2, NAPG, ISYNA1, HOXB4, RANBP9, DNAJC11, SLC38A10, CCDC134, RBM23, MIR3187, CUTC, NDUFV1, C20orf96, ATP6V1B2, BAK1, PRCC, IGF2R, APEH, ODR4,
THAP1, MIR4666A, PLD1, APOM, PPM1K, SLC9B2, NPLOC4, GPR157, OLFML2B, PYCARD, H2BC9, SYN2, MRPL3, IDUA, MIR191, NT5DC2, MIR7-3, FGFR3, GAR1, ENDOG, ARHGEF12, PEX3, IFITM5, SULT2B1, CORO1A,
SRSF7, MTFR2, FBXO3, ASB3, SYNCRIP, APH1A, ACOX2, PLD2, H1-4, ADGRG5, LTBP3, STXBP5L, DRD4, FBXW11, FTSJ1, SEC16A, SNORD58A, ALKBH1, CLIP4, KANSL1L, CCDC138, PRKCE, DCTPP1, EFL1, C14orf119,
AIG1, HBEGF, ADD1, E2F8, NEURL2, NOP53, NOVA2, PEX11B, CD99P1, PTGDS, FRMD6-AS1, GATAD2A, BEST4, TLE4, ABCB6, NT5DC3, SLC25A45, DNAH1, SLF1, DAD1, NUDT21, TMED8, PDCD10, PDCD7, DNAJC24,
MYLIP, RAB7A, TMEM64, NIT2, PPP1R15B, SLC39A1, EXD3, MRPL43, STAU2, FBXO8, JMJD7-PLA2G4B, SYT11, HGSNAT, IRAK1BP1, SLC39A11, PGAP4, GPAA1, PTK7, RAB42, PSPC1, LOC100129148, DOCK3, PLEKHO2, SUN2, ANAPC2,
DAZAP2, ATAD1, EMILIN2, SMG8, SCYL2, SLC2A11, STX16, DCAF8, NISCH, ADRA2C, PROCR, PPL, CFAP57, DNAJA2, BTAF1, HSF2, CLSTN3, HSF1, ACVR1B, SORCS2, NUDT16L2P, MRPL1, LAPTM5, ENOX2, HSPB2,
NUP133, FAM241A, RINT1, TMEM126A, RELL1, LZTS2, NEB, TEKTIP1, CLIC3, HBZ, CASP6, PMVK, ADNP, KDM3B, DOK7, MEF2D, SLC2A10, MRGPRG-AS1, APEX1, SCRT1, SCNN1G, CLUH, RNF24, TMCO4, CYP2S1,
PROSER3, SCNM1, SIAH1, PAFAH1B2, EEF1B2, KLRG2, GJD3, ADCY5, LSM7, PPIL1, BICDL3P, ASL, OSTF1, TBX6, CIMIP6, MSTO2P, H4C2, CHPF2, DCAF4, KLK4, CAMK2G, GPR78, CTNNBIP1, ENO1-AS1, TMEM150A,
GBF1, SNORD58B, OVCA2, PLEKHA3, MEF2A, MACF1, NMRK2, FBXO36, EPS15L1, THUMPD2, PGP, CBX4, POLR3D, HEG1, DCUN1D5, DOK4, ARL13B, APOO, ABCA7, KCTD16, GRM8, MRPS16, FUNDC1, MIR1292, RBM11,
TENT4B, PSMC1, LRRFIP2, SOX21, DOCK11, AQP2, FOXG1, PRORP, CEP63, ARF6, CCDC68, DHX15, GCC1, CDC25B, RAB10, NR1H3, PERM1, PKM, RAB13, PLIN3, IFI16, GXYLT2, SLC39A13, SLC7A6OS, PHF5A,
LONP1, LEKR1, LINC01465, DDAH1, COPB1, POGLUT1, FAM86EP, SSU72, RAI1, LINC01621, EEF1G, GPC6, SKA1, MIR648, TMEM117, HPCAL4, CABIN1, ACBD6, DTNBP1, RAB24, ITGAX, RLIM, LOC339807, SART1, LOC728613,
IP6K2, PER2, AFG1L, B4GALT7, PAPSS1, CLU, POLA1, EIF2B2, DNAJC8, RSRC1, LOC643542, MIR9-1, CHMP4B, HILPDA, SAFB2, S100P, FRAT2, PHAX, SUPT16H, ATG9A, BICD1, TMED7-TICAM2, SUB1, TIMM29, FKBPL,
LOC100131289, EMC2, LENG8, H6PD, CHST11, LOC100505622, MRPL16, PARK7, H2AX, DENND5A, MBD5, NAV1, BOK, COX6B1, JAK2, LOC643387, ATXN7L3, OTX1, NFYC, PLS1, ATG2A, ROM1, MIAT, MNMIP1, CD164,
RAD23B, CPQ, LANCL1, PLK4, CSAD, POLI, SPATA33, MYO1C, ISY1, NTSR2, DCTN2, PLEKHA5, CARF, DRD1, CCDC102A, FAM168B, DNM3, PCGF5, RPS6KA4, MARCKS, RAD18, CRYZ, FKTN, DENND6B, SNX1,
HERPUD2, CCNT1, HIP1, ERCC6L, SMC3, ATAD3A, LOC727710, PIGB, SMARCA4, SNORD83B, ATP9B, MST1, ADPRH, FAF1, OPLAH, GARIN5A, OGFOD2, FAM3A, TMEM201, SREBF1, MAP4, KPNA6, CIAO1, NRBP2, DDX1,
CEND1, MLF1, RMP64, DHODH, PTK2B, ARRDC4, CD274, TMED9, KIAA1328, LOC100268168, KAT6B, PDE6D, DNAAF1, MIDEAS, LRRC28, ATP5MF, TAX1BP3, SGTA, PLEKHH2, PRTFDC1, AIMP2, TARDBP, TDRD7, CYTH2, MIR4633,
RASSF4, MRPS35, COL4A3, FBXL18, CIMIP5, COG3, HS2ST1, ANKMY2, CIPC, DAPK2, LIMD1, NDUFB7, SYNGR2, CHMP5, HID1, MTG2, MIS18BP1, MTRES1, CBX3, LINC00339, PRCP, RFX7, LOC654342, MMAA, SNORD42B,
ITM2B, LY6E, ING2, FBF1, FAM149B1, BOD1, MAP2K4, FARP2, C16orf86, PDE4DIP, IFIT5, MIR375, SRSF10, MIR1469, TMEM68, SPACDR, BAIAP2L1, GFER, SLC7A5P1, RIF1, MRPS30, NME7, HNRNPL, GCH1, ARHGEF40,
GLYATL3, TBCK, NAT10, EEF1AKMT3, C1orf53, MIR144, DOLPP1, TMEM53, GTPBP8, CNDP2, PIK3R4, DNAL4, NFIL3, DPH7, ING5, ACY1, HNRNPUL1, MAD2L1, TALDO1, DCUN1D4, SLC30A6, AIDA, PLEKHA2, LRRC47, PLSCR3,
PRXL2C, NCAM2, NUDT4B, ATP5MC1, C21orf91, H1-0, BHLHE41, LTBP2, MSL3B, RTBDN, METTL1, TMEM63B, OTULIN, SLC9A1, CDCA7L, DHH, SHPRH, GPR160, HEXA, LOC155060, EMC10, MIR4427, PPP6R1, SLC25A27, GATA5,
SNORA48, ATP1B3, BMP2K, RELL2, CGGBP1, GPN1, RRP1, RNASEH2C, CAGE1, GDF11, ERCC2, IL13, TFPI2, PLPP5, H4C4, C19orf53, LRRC46, FHL3, HMCES, ERCC3, LOC100134368, ADCY4, LRP4, ARL1, ECHDC1,
MIR4746, MIR1248, ACTR1B, MTHFD2L, MTNAP1, PEG10, C4orf33, TMEM186, RARS1, MTHFD1L, COXFA4L2, ANKRD10, INPPL1, SNORD79, RPAP1, PLEKHH3, IQCC, POLR1D, HADHA, CHD4, GPR63, TMEM177, ATL3, DVL2, NIPAL3,
JKAMP, TMEM50B, CENPH, SPDYA, LOC100507217, PGM3, MIR4745, STXBP1, ICAM5, APOC2, CREB3L2, LYRM4, CRPPA, CXXC1, GOLGA4, AGPS, SEC24C, ADCY3, ARK2N, LRTM1, KMT2E, TMEM44, PHF14, ADPRM, THOC2,
TMEM260, KIF1C, FRS2, FTO, CIITA, CEP290, NFIX, LRP10, IRX5, RNF121, SEMA7A, PYGO1, SLC26A6, CATSPERD, BAGE3, LPCAT3, CELA2A, CCNC, FLYWCH2, RERE, DNMT1, H2BC17, SLC44A1, PCYT2, TFR2,
THNSL1, POLB, SLC16A11, SLC36A4, INTS15, MIR4523, SGPL1, CHMP4A, TMEM91, SDE2, RANBP3, RTN3, MATN4, TMEM168, GPER1, GNG13, EMC9, HSD17B11, MGAT4A, PYGO2, JPT1, PGC, NDUFB8, CCDC8, TLE3,
DDAH2, MAGEF1, CDK11B, NFIA, LACTB, ATMIN, TBXAS1, LOC143666, AZI2, ODF2, DNAJC9, ASB8, RPS27A, MIR586, MYL9, ACTR1A, ENTREP3, TAB3, ATL1, CIAO2A, SLC9A3-OT1, PPIL4, NDUFAF2, LBX2, DEPTOR,
LOC401052, MIER2, LY6E-DT, MMACHC, GOLGA7B, SRCIN1, GORASP2, SYT17, PITHD1, AP4S1, CPNE5, PLEKHM3, GFOD1, NRCAM, ENTPD3, ALOX15B, PIR, SLAMF6, PRKACA, POLR2A, C22orf39, JDP2, ELP3, NR2C2AP, ZNF22-AS1,
SAAL1, FAM167A, MAFK, MBD2, ACSF2, SELENOH, RTL8B, CAVIN2, FANCA, SLC35H1, TEF, GPRC5A, CYFIP2, TATDN3, SLC25A5, GATB, METTL22, SNAI3, LLPH, MAP3K12, INO80B-WBP1, PCLAF, KHNYN, PCM1, GMEB1,
SCAMP4, MRPL55, NUP58, CCDC136, DGCR5, GPS1, GNL3L, TLN1, CERS6, FAM204A, KPNA3, MIR1915, PEBP1, WDR97, LRATD2, THRA, BTN2A3P, METTL15, PTCD1, PEX2, MCRIP1, SNHG6, ACADS, TEX264, ANXA2R,
PDCL, AHSA2P, CAMSAP1, ITPR2, NFE2L3, BNIP2, SSC5D, ARF5, SHTN1, BCL2L13, CAMKK2, RASL11B, LIN52, MEMO1, TAF3, SLC34A3, INO80E, ANKRD54, SUPT5H, FNIP1, RPSA2, PRPF19, CTTN, CPEB1, MIR1539,
ALAS2, RAB8B, NLGN3, LOC100129917, ATXN1L, HEATR6, MIR4322, SMPDL3A, IPCEF1, TMEM33, CDC26, RNU11, TICAM1, WASHC3, SUGCT, NEURL3, TMEM167A, MIR4530, ETFDH, SLC25A23, SLC35A2, THADA, RABGAP1L, CREG1, SYDE2,
RTF2, COQ4, ELOF1, MYBBP1A, ELP6, BMI1, CRTC1, PCSK4, TMEM14B, AMHR2, PKNOX1, ANKRD36B, B3GAT2, RAVER2, CORO6, PPP2R3A, EIF1, NMNAT1, EEIG2, RHOH, CFAP69, SNORD88A, POM121C, SUZ12, DECR1,
INSRR, RANBP10, CRYL1, TFEB, MEX3A, ACVR1, ILF3, POLR3E, PLEKHG1, GAREM2, SFSWAP, TAF2, RASGRP3, SLCO3A1, SYCP3, PLCXD2, SNRNP25, PWP2, BCL6, CBR4, PHOSPHO2, JPT2, IVNS1ABP, FAM220A, KEL,
GUK1, CYTH1, CLIC2, TADA2B, PHF7, H2BC5, SYCN, GPR83, NPHP3-AS1, SAMD5, MTERF4, LPIN2, CIB1, FAM162A, DHCR7, ITGA1, ANGPTL4, RPLP2, PIGU, PDE3B, CLN3, RPP25L, HEATR3, SDHAF4, MON2,
MFSD6, MIR143, MTM1, GMDS, EML4, DNAH14, FAU, CD276, CD52, PPP1R21, SNX3, SPTAN1, RCN3, CNST, MANF, TMEM223, TEAD1, STX4, PCDHGA8, PGGHG, HYKK, LRWD1, CRADD, DMAC2L, SERINC1,
RPRD1A, NUP35, GADL1, ARHGEF18, SLC2A4RG, NXF1, PTH2, CDC20B, COL20A1, SLC22A20P, CALM2, PDE8A, DDHD1, SPAG9, MIR1225, SARDH, TBCB, SDF2L1, SOAT1, PTPN21, CD81, AUNIP, IGBP1, CDC6, STK32B,
CEP44, ELOC, CTPS2, SLC12A2, TBCC, IDH3A, RNF32-DT, PRRT3, IQGAP3, LOC153684, CR1L, MRPS9, RRP15, DCHS2, BCAS4, HIGD2B, NEK5, CRIP1, MID1IP1, ACP1, RNF11, LRRC75B, SEPT5-GP1BB, CENPS, ANXA2,
GPALPP1, GMIP, NOL9, NALF1, MORC1, RPL41, BBS4, SOSTDC1, SNAP47, SLEAR, ST6GALNAC3, PRR19, LINC03040, TET1, DYNC1LI2, SGMS1, TMBIM6, RASSF5, PSMG4, CCDC66, POP1, RMDN3, GATC, BET1L, PRMT9,
EIF2AK3, NFKB2, BBOF1, SMAD4, BBS10, NDUFS1, FBXL17, IL11RA, MIR3936HG, PGRMC1, TCTN3, SLC9B1, TFPT, SRP54, EMSY, TMEM106C, PODNL1, C5AR2, FAM117B, ABHD17A, SERTAD1, B3GAT3, FAR1, LIMK2, BTN2A1,
KHDRBS3, CALB2, KAT8, ATP6V1E1, PRECSIT, LCORL, AQP8, SLC35B4, HRC, DNAJC5, MIR92B, ADCK5, CD3G, ANKRD28, GFI1B, TWNK, RUSC1-AS1, MGST3, HSPB7, FUNDC2, POLD2, SNHG5, SFT2D2, ANKRD31, MIR3666,
N4BP2, CCT4, KCTD21, PTGES2, MIR4540, KYAT3, ETAA1, SLC9A6, LASP1, PLSCR2, ARHGAP17, CARM1, CHST8, TBC1D20, SUPT20H, TMEM80, RPS26, ARL2-SNX15, CAB39, DRD2, MED24, PCNT, RETSAT, ITGB4, EML5,
MIR4281, THUMPD1, CEMIP2, SNORA71E, DDX19A, LYRM9, CCDC22, ACSL4, SYAP1, HP1BP3, KLHL21, EPPK1, PLEKHF2, MARCKSL1, C18ORF21, HDAC9, IDE, PIM2, LINC00319, SANBR, MRPL32, BRME1, CHTF8, RUSC2, PNN,
SP5, MRRF, FBXO46, CRISPLD2, SLC15A4, SDF4, SPATA6L, COL16A1, CYP2D7, DENND6A, DCAF5, MOB3B, SMS, CA5B, ADK, AGBL2, CHPT1, APMAP, ANKRD42, VMA22, CEP170B, DTX4, ECD, GEMIN5, PIDD1,
RPL13, LRRC8C-DT, GLRX3, SCARNA16, DNAH3, IRF2, CCDC69, CENPA, TCHP, NSD1, SMARCE1, KIF24, PHACTR4, SH3GLB1, SAMSN1, AKAP8, ASTE1, WDCP, ARMC9, DHTKD1, TEX261, CTBP2, NRF1, OCRL, PNO1,
LOC100506548, ZFTRAF1, NUCLEOLIN, ERLIN2, C5orf34, BDNF-AS, RPL13A, PRKCQ, H2BC4, FNDC8, PLCG1, CARD10, SQSTM1, SMAD1, SEMA6B, KIF20B, BLVRA, KDELR3, RBL2, PPIF, JMY, TMEM18, LOC344967, TBK1, CPEB2,
NTHL1, NKAP, PRPF40A, MCM3AP, RER1, TM4SF19, TDRKH, TMEM115, MIR4687, RAB34, GPR107, GPR68, LYSMD1, COPS9, OSGEP, STAM2, MIR4690, METTL8, CLK1, INTS5, MRPL48, IER3IP1, GOLPH3, CCDC191, KCNK6,
SAT1, BAGE4, CERS1, TMEM268, ATP6V1A, TMEM164, SAC3D1, MRI1, SNORD87, RPL18A, SSBP3, H3C1, TAFA3, KAT6A, HAUS2, AIMP1, DCAF7, RHOB, KBTBD6, C2CD5, TMEM128, LYSMD3, PIGM, AUH, STARD10,
ATXN2, MAP2K5, CHMP1B, SERTAD3, SLC35E4, BORCS7-ASMT, C11orf71, SUCO, TMEM107, TIGD2, SLC7A11, CDC42EP3, TMEM51, EXOSC9, AQP11, ARPC5L, CDCA4, DOCK9, NAF1, NCSTN, NOL12, HIPK2, CBLB, RNF25, CXorf58,
KTI12, CFAP45, MME, MRPL11, C2orf15, FAM120B, PAIP2, SLC45A4, MIR34C, LOC729506, CHGB, FARSB, POMT1, ABCD1, REXO1, FLCN, MSC, MIR4665, POPDC1-AS1, SLC25A3, DDX5, RECK, ACLY, MINDY1, MIR3189,
OARD1, DENND4B, SCLT1, ENTPD8, MBNL1, BEX2, SLC49A3, RHNO1, AKAP8L, DGAT2, FAM171B, GRIN1, GPR35, AGO4, DUSP18, PCNX3, PAICS, MIR345, LOC63930, FBXO9, NUTF2, RICTOR, P3H4, C1orf56, TRAPPC14,
CCDC13, TCEANC2, AKAP11, STIM1, CACNA2D4, CNPY3, NFE2, LOC100131655, AKT1, DUS2, TMEM134, FTL, TMCC2, CLCN4, TEKT4, LRRC56, LOC100289230, RPP30, NPL, MRE11, EDEM1, MIR132, SNORD36B, SLC25A12, FBXO30,
ADIPOR2, CDK5, ARL8B, TBCA, RPL17, GPHN, ABCA3, MAD1L1, PHLDB1, OCA2, HTR1A, HSPB9, HPGD, NUP54, CDAN1, ARL2BP, SNRPA1, FAM234A, KCNB1, ANXA4, HNRNPR, ATOX1, EIF3I, MAP3K21, SHCBP1,
AP1B1, ERCC8, CTU2, CCDC51, H4C11, COPS7B, RALGPS1, SEMA4B, MIR3197, SLC22A17, DEPDC1, HBE1, DOK1, ERP29, ARMH1, SNORA81, ENSA, GLB1L, LYPLA1, RPS6KB2, APOC4, PHF1, DMXL2, CHCHD1, CATSPERZ,
ICA1L, DSCC1, PLIN2, LRPPRC, CDK10, LOC100270746, ANO8, C1QC, APP, ETV3, ATP6AP2, LARP4, SIDT2, RPLP0, PTPRCAP, JOSD1, PEF1, RREB1, LOC648987, BTF3L4, STAC2, ANAPC1, ETFB, RTL10, MIR4252,
RGS9, PROB1, LSM12, SPART-AS1, C1orf50, MTIF2, MARK2, ABCF2, ARID4A, DDX20, DONSON, MESD, PRC1, SEPTIN7, GYG2, RUNDC3A, SLC49A4, CYP20A1, HMGCS1, SLC35B2, SLC35E2A, CEP78, FBXO5, C9orf50, CAT,
SUSD4, MLLT6, POU3F2, FDXACB1, CAPN2, PGAM2, PACSIN1, FGF13, CCDC142, TIPRL, SORCS1, CCDC61, CKLF-CMTM1, RPTOR, EDC4, ROPN1L, B4GALNT4, BMPR1A, TM6SF1, TCTA, EOLA1, KLHL20, BAG2, LINC00652, EXPH5,
GAMT, PTGIR, CTBP1-DT, PREX1, PRSS16, IDH2, CCSAP, NSMCE1, ANGEL2, LMO2, RNASEK-C17orf49, LOC643770, DMBX1, NR0B1, LOC100133091, SNORD49B, SPAG5-AS1, PIP5K1A, NLRX1, CNOT10, CERCAM, ATXN2L, PHF6, CXADR, NRDE2,
STK39, LSM14A, STXBP4, ID1, NKX6-2, LOC284023, ACSF3, MATCAP2, PSMB8, SAP25, SLC17A5, SLC25A10, DLEU2, PFKL, LLGL2, SACK1F, DPYSL4, ALG13, SEPHS2, BEND6, DNAAF3, MORN2, PDIA6, ASAP3, SYF2,
CDH1, STEAP1B, AQP3, MIR451A, DOCK2, MAP3K10, ELMOD2, AMOTL1, SLC26A11, TLNRD1, ALDOC, APOLD1, RPS4X, SVIL, PPARG, DGKE, CEP55, MOCS2, LOC150776, PLAG1, SCARNA2, AURKB, OTUB1, TMEM147, BTD,
KCNH6, PWWP2A, BAHD1, UTP4, PDPR, MAVS, NLRP6, LRRC38, PAK4, DDX39B, CCDC71L, FOXA2, HM13, PIGZ, GEN1, ARMC7, HLX, ESRP2, PAQR5, SFRP5, SCAF4, GNG5, NUDT14, LOC644145, ANKHD1-EIF4EBP3,
CSPG5, HOXB8, ERP44, CETN2, GAB1, DDA1, STK36, SLC25A24, PPOX, HOXB9, EIF4EBP1, ATXN3, PDIA3, LRRK1, GBA1LP, CCDC184, CALHM6, KIDINS220, MAD2L1BP, ECM1, MAP4K2, ATP13A2, MRPL22, FAM76B, GPATCH11,
NOXA1, ESPN, OSTM1, EYA3, AP1S3, AFG2B, SMAD5-AS1, PLLP, RNF123, LMNB2, NAA38, NIP7, DCTN4, CARS1, OPHN1, STPG1, KLF1, DCBLD2, SUGT1P3, LEPROTL1, TCAF1, PDCD2, IZUMO1, LINC02913, ARF1,
EED, PI4K2A, CDKN1B, TERC, CLCN3, HLA-E, PCOLCE, DGCR6L, DNAI1, HBA1, CCDC148, LOC729609, TMEM45A, CDH2, SNORA50C, RHPN2, PTBP3, JUNB, BUD31, ERO1B, FOXO4, FGF9, PCBP1, NADK, MRPL35,
FCRLA, FGD6, CDC123, SEC24D, C4orf36, POU3F1, PPARD, LRRC8B, POLRMT, ACAP3, PCCA, DEXI, LMNTD2, NODAL, MCM3AP-AS1, SERHL, LOC642852, SNAP23, ATIC, SERBP1, MIS12, FCHSD1, TBC1D24, DDX39A, GON7,
ACTR3C, SHMT2, ARL5B, TMEM131, MIR3190, RPS13, PPP5C, RABGAP1, EXTL2, EN2, IL36RN, CASP10, LARGE2, ADAT3, NKRF, MAPT, OGDH, BAMBI, DDHD2, H2BC21, MIR3180-5, SNED1, MIR1204, TMEM243, CDC7,
SUN1, EPB41L2, ADAM19, TMEM209, DNAJB5, RAB20, PARD6B, IMMP2L, MCEE, NLN, GINS3, EVA1B, PKHD1L1, NEK4, MXRA8, NIPSNAP2, RNF146, H3-3B, RNF130, F11R, CEP68, TMEM144, PCYT1A, IK, BCAT1,
ASH2L, CASC3, CXXC4, ELOVL7, DDX54, PDE1C, MIR3618, NF2, GSTP1, CLMB, CDC42EP1, SEC24B-AS1, SNORD45A, QTRT1, FBXW2, MIR3650, TAF7, LENEP, APBB1, TDRD1, PDCL3, SEMA6C, NEBL, LPIN1, CFH,
EPHX3, OGFRL1, CENPE, TBC1D2, C9orf40, DDX27, THUMPD3, SYNE2, STUB1, LUZP1, ANLN, KCNG3, JCHAIN, POU2F1, CNRIP1, NOS1AP, CFAP418, RASA2, FGFR4, PCNA-AS1, LOC389332, SLC25A21, STX2, ERAP1, SNX27,
GLIS2, LYPD4, FDXR, LINC02872, CCDC110, SLC35F3, LINC01194, PCDH12, TFPI, MOGAT3, PCBD2, HDGFL2, MIMS2, PRR5-ARHGAP8, CTCF, LRRC41, SNHG10, CASTOR1, MIR3651, KPNA1, LOC100128164, KLHL27, ASIC4, HAND2-AS1, COQ8B,
SHISA7, OTUD5, STAT6, CFL1, RILPL2, FAM114A1, CUL9, FOSB, LSM5, LOC388553, ITPK1, NAA10, PICALM, IKBIP, GGA2, EPB41L4A, TMEM14A, ALG6, KLF4, CTSA, SERP1, LOC100270804, SLC41A1, BCL3, PEX11G,
FGFR2, HYCC1, MMP17, DSC2, BCL6B, HS6ST1, RWDD2A, COL18A1, GIT1, RPL36, NKTR, KDM6B, SH2D5, SRPK3, PSMA1, CUL3, LOC100506368, SCPEP1, NDUFB5, RPL36AL, MARCHF4, TMEM92, DTNA, P4HA2, CHEK1,
COPRS, LOC440434, KLHL8, EI24, GNPDA2, BAD, WASHC4, B3GALT4, CLSPN, HIGD1A, FBXO31, CTDSPL2, GLI1, SUSD6, HMX3, ARMC2, BPNT1, NUDT4, ACAD10, BLOC1S1, MIR1207, CYP4F3, PFKM, TLCD2, PPP2R5A,
CFAP68, DEPP1, BSND, LEO1, C2CD4B, RPS19BP1, STK11, HACD3, CRAT, PPP1R14C, INO80C, CCDC127, MAGOH, TMEM217, COLGALT1, JRK, KANK3, SLC38A8, GHDC, GIPR, PPP1R12C, HIBADH, LZTFL1, JAZF1-AS1, EEF1E1,
CCN1, NCEH1, PKP4, DMPK, POLR3F, P2RX6, SMIM15, MIR1915HG, EXOSC4, ATP5F1E, RFXANK, CTR9, SRR, DNAJC30, HDAC4, NCOA5, RALGPS2, RNFT1, PKDCC, NARS1, MIF, TSLIG2, SLC7A1, RBBP5, TFG,
FGF14-IT1, STRBP, GUCY1A2, IQCE, PTCH2, SRP68, RNF32, PRXL2B, SMIM24, ANKRD24, SIK2, MOV10, RADIL, KIAA0232, ATP6V0D1, TDP1, CSNK2A1, RESF1, MKRN2, CATSPERG, BRPF3, KMT5C, MGC16275, NDFIP1, TES,
ITGB1, LRP6, HES6, RPLP1, SEC61B, CLPP, BCL7C, NARS2, PGGT1B, DRC5, PFKFB4, PRKAR1B, TASP1, TBXA2R, SWI5, COX6C, MANEA, RAP1GAP, GRAMD1C, SLC9A8, GPR180, PIP5K1B, HSPE1-MOB4, CEP95, SEMA5B
